Organism: Rattus norvegicus
Source: Alliance of Genome Resources disease annotations
Evidence codes: IEA electronic annotation

Associated genes (3):
- Mir146a (microRNA 146a): implicated via orthology, IEA based on MIR146A (Hsa)
- Nefl (neurofilament light chain): marker via orthology, IEA based on NEFL (Hsa)
- Prnp (prion protein): implicated via orthology, IEA based on PRNP (Hsa), Prnp (Mmu)

Disease: fatal familial insomnia
A prion disease that is characterized by insomnia, hallucinations, dementia and death, located in the brain.
Identifier: DOID:0050433
Synonyms: familial fatal insomnias; FFI
Parent terms: is a prion disease; is a Sleep Initiation and Maintenance Disorders
